Organism: Drosophila melanogaster
Source: Alliance of Genome Resources disease annotations
Evidence codes: IEA electronic annotation

Associated genes (1):
- Gle1 (Gle1 RNA export mediator): implicated via orthology, IEA based on GLE1 (Hsa), GLE1 (Sce), gle1 (Dre)

Disease: lethal congenital contracture syndrome 1
A lethal congenital contracture syndrome that has material basis in homozygous or compound heterozygous mutation in the mRNA export mediator the GLE1 gene on chromosome 9q34.
Identifier: DOID:0060559
Synonyms: LCCS; LCCS1; lethal autosomal recessive syndrome of multiple congenital contractures; LETHAL CONGENITAL CONTRACTURAL SYNDROME FINNISH TYPE; multiple contracture syndrome, Finnish type
Parent terms: is a lethal congenital contracture syndrome
